Set: Melanocyte_cell_line
Species: Homo sapiens
Database: Enrichr library Jensen TISSUES
Set type: genes or proteins expressed in a tissue or cell type
Resource: http://tissues.jensenlab.org/

Genes (10):
- CDH19 (cadherin 19)
- CDH20 (cadherin 20)
- MITF (melanocyte inducing transcription factor)
- MLANA (melan-A)
- NUBPL (NUBP iron-sulfur cluster assembly factor, mitochondrial)
- PMEL (premelanosome protein)
- RAB21 (RAB21, member RAS oncogene family)
- RAB32 (RAB32, member RAS oncogene family)
- TYR (tyrosinase)
- TYRP1 (tyrosinase related protein 1)
